hsa-miR-3074-3p
Homo sapiens, Harmonizome dataset TargetScan Predicted Conserved microRNA Targets

Link: http://www.targetscan.org/cgi-bin/targetscan/vert_70/targetscan.cgi?mirg=hsa-miR-3074-3p
Set type: microRNA
Association: target gene-microRNA associations predicted using conserved miRNA seed sequences
Measurement: association by computational motif search

Genes (183):
MECP2, PLP1, CAV1, RMND5A, CLDN22, TSGA10, SLC25A3, RCHY1, HOXC6, LPAR4, ZNF713, SAMD4A, MEX3C, EHF, ZNF746, KNG1, SLC4A7, ZSWIM6, EXD2, FAT4, POLR2M, TANC2, WIF1, VCL, RAB6A,
ADCY9, TLR4, PJA2, TFAP2D, MON2, VWDE, PARP8, CDH2, IL15, PRKAA1, AXIN2, PHLDA1, BTAF1, SYNJ1, FOXJ3, TRAF3, PSD3, ZNF148, SNX9, ITGA2, CDK5R1, NTM, ELOVL7, MRPS35, CRTC1,
L2HGDH, NIPBL, PKNOX2, ADCY2, PRICKLE1, GOLPH3L, OLIG3, ZNF217, MAFG, PHACTR2, ARHGEF7, LATS2, SVEP1, KANSL1L, APLP2, SEPTIN11, CACNA1B, MED13L, UBE2H, IPMK, PPFIBP1, HNMT, BMPR2, SOX6, RAD23B,
PDS5B, MCC, NLGN3, MED26, FLRT2, BTG3, FLT3, ZNF641, GMFB, PTCH1, ARHGAP21, ZNF740, GRIK3, ERG, PIANP, STYX, CLDN8, SOX4, FUBP1, ELAVL1, BSN, MACROD2, RYBP, VEZF1, RPA1,
IQSEC1, SNX1, HOOK3, TIMCC, CTNND2, ETF1, RANBP2, ZBTB44, TMEM47, USP27X, TET3, NF1, KIRREL1, FBXL19, DCLK1, BCL2L1, GSK3B, ATG4A, MAPRE2, UBE3C, CDS2, NR2F2, SOCS7, BZW1, SORL1,
IPO9, RAP2B, SESTD1, CYBRD1, KLLN, CENPP, XYLT1, ARID2, WNK1, SPRY3, GRIA4, RNF8, COPS2, LDLRAD4, MFAP3, CREBRF, AGTR2, SORBS1, CREBBP, MIB1, ADRA2B, ZNF532, ATP2B4, TNFSF14, SNTB1,
TMEM236, RPGRIP1L, PRKCA, IPCEF1, IGF2BP1, INO80D, BCAT1, LMLN, TNS1, CAMK2D, HIPK2, ZNF24, SLC6A17, LARP4B, PIK3R3, NFIA, PLCB3, SLC23A2, SLAIN2, TSHZ2, GABRB3, RAB27B, NAA50, FOXO3, CREBZF,
SOX11, PPM1E, WNT5A, TNPO1, MCTS1, RC3H1, AMOT, COL19A1
